Organism: Homo sapiens
Source: miEAA, NPInter mature

microRNAs (27):
- hsa-miR-1233-3p
- hsa-miR-1290
- hsa-miR-1293
- hsa-miR-15a-3p
- hsa-miR-15b-3p
- hsa-miR-16-1-3p
- hsa-miR-195-3p
- hsa-miR-198
- hsa-miR-335-3p
- hsa-miR-34a-3p
- hsa-miR-34b-3p
- hsa-miR-34c-3p
- hsa-miR-363-3p
- hsa-miR-423-3p
- hsa-miR-424-3p
- hsa-miR-449a
- hsa-miR-449b-3p
- hsa-miR-449c-3p
- hsa-miR-497-3p
- hsa-miR-505-3p
- hsa-miR-545-3p
- hsa-miR-548k
- hsa-miR-548p
- hsa-miR-548t-5p
- hsa-miR-552-3p
- hsa-miR-592
- hsa-miR-597-5p

microRNA set: HERC6
